CABIN1
Homo sapiens, Harmonizome dataset NURSA Protein-Protein Interactions

calcineurin binding protein 1. Calcineurin plays an important role in the T-cell receptor-mediated signal transduction pathway. The protein encoded by this gene binds specifically to the activated form of calcineurin and inhibits calcineurin-mediated signal transduction. The encoded protein is found in the nucleus and contains a leucine zipper domain as well as several PEST motifs, sequences which confer targeted degradation to those proteins which contain them. Alternative splicing results in multiple transcript variants encoding two different isoforms. [provided by RefSeq, Jan 2011] (NCBI Entrez Gene Database, 23523)

Link: http://www.ncbi.nlm.nih.gov/gene/23523
Set type: interacting protein
Association: protein-protein associations by co-occurrence of proteins in complexes recovered using IP-MS
Measurement: protein complex by immuno-precipitation followed by mass spectrometry

Genes (3):
UBN1, UBN2, HIRA
